Craniostenosis cataract
Homo sapiens, Enrichr library Rare Diseases AutoRIF ARCHS4 Predictions

Set type: genes associated with a disease
Resource: https://amp.pharm.mssm.edu/geneshot/

Genes (200):
BRD2, SCARF2, DAG1, MTSS2, CARM1, HS6ST1, DAB2IP, MEGF8, B4GALNT4, SPINDOC, EPB41L2, RBPMS, ZBTB12, KDM3B, NOTCH3, SRCAP, SRRM2, GATAD2A, ARHGEF25, GTF2IP4, CBS, TRRAP, PCDH18, OLFM2, DDX17,
GPC4, PTBP1, SFRP1, FBN3, RAD23B, SREBF2, FIGNL2, TENT5B, COL4A5, MAZ, TTYH3, AP3D1, RP11-958N24.1, OBSL1, WWC2, NACC2, PLCG1, TOB2, NFATC4, NFE2L1, ZC3H7B, CDC42BPB, KCTD2, FKBP10, MTA1,
U2AF2, NACC1, PODXL, ADAMTS7, FAM168B, FOXC1, SCAF1, FBXL19, MFGE8, CCAR2, RCC2, LRIG1, SP1, KPNB1, FRAS1, LMNB2, RBM15B, SBF1, DIDO1, GTF3C1, PRR12, NEO1, UBA1, ATXN7L3, ZNF503,
LAMB2, ZNF768, ADGRL1, SH3PXD2B, CNOT12, KHSRP, GJA1, SLC12A4, LZTS2, YAP1, SERPINH1, CBX2, DVL3, FZD2, NID1, SUPT6H, ICMT, ARHGAP35, COL18A1, CIC, HNRNPA3, HNRNPUL1, UPF1, STRN4, MLLT1,
TNPO2, ULK1, FUBP3, RCOR2, CTB-50L17.10, PBX2, ZMYM3, EEF2, TEAD3, HDLBP, KIF26A, SFPQ, ARHGEF40, PTPRS, PCOLCE, GPR107, CSNK1E, PKDCC, GAS1, APP, SYNGAP1, AXIN2, TRIM71, EP300, PHF13,
BAG6, AFDN, RERE, LIN28A, PRRC2B, NT5DC2, SKI, ABL1, MYH10, CHD4, ILF3, NCOR2, ADGRA2, ADGRL2, PTMS, FZD7, ERF, NDST1, TAOK2, SRF, TBX2, BTBD2, ATXN2L, NYNRIN, TCF3,
MAML1, SALL1, SELENON, PLXNB1, PTK7, TJP1, WLS, POLR2A, TRIM28, HNRNPL, HES3, NSD1, UBFD1, CLDN6, ARHGEF11, KDM5C, FUS, CACHD1, SIN3B, TEAD2, SMO, ZCCHC14, LLGL1, GLYR1, FGFR2,
COL26A1, LARP1, ATN1, NLGN2, ZNF703, STK35, POFUT2, TBC1D16, EPHB4, LRRN1, HCFC1, LRP1, PRPF8, GANAB, PRRC2A, SMARCD1, ARHGEF17, VANGL2, ACIN1, CREBBP, SAMD4B, IGF2BP1, LAMB1, DOCK1, CNOT3
